PHEX
Homo sapiens, Harmonizome dataset Pathway Commons Protein-Protein Interactions

phosphate regulating endopeptidase homolog, X-linked. The protein encoded by this gene is a transmembrane endopeptidase that belongs to the type II integral membrane zinc-dependent endopeptidase family. The protein is thought to be involved in bone and dentin mineralization and renal phosphate reabsorption. Mutations in this gene cause X-linked hypophosphatemic rickets. Alternative splicing results in multiple transcript variants. [provided by RefSeq, Sep 2013] (NCBI Entrez Gene Database, 5251)

Link: http://www.ncbi.nlm.nih.gov/gene/5251
Set type: interacting protein
Association: protein-protein associations from low-throughput or high-throughput protein-protein interaction data
Measurement: association by data aggregation

Genes (1):
FGF23
